Organism: Xenopus tropicalis
Source: Alliance of Genome Resources disease annotations
Evidence codes: IEA electronic annotation

Associated genes (91):
- ace (angiotensin I converting enzyme): implicated via orthology, IEA based on Ace (Rno)
- adm (adrenomedullin): marker via orthology, IEA based on ADM (Hsa)
- ahcy (adenosylhomocysteinase): implicated via orthology, IEA based on AHCY (Hsa)
- apcs.2 (amyloid P component, serum, gene 2): marker via orthology, IEA based on CRP (Hsa)
- apcs.3 (amyloid P component, serum gene 1): marker via orthology, IEA based on CRP (Hsa)
- apoe (apolipoprotein E): implicated via orthology, IEA based on APOE (Hsa)
- casp3.2 (caspase 3, gene 2): marker via orthology, IEA based on Casp3 (Rno)
- crp.1 (C-reactive protein, pentraxin-related, gene 1): marker via orthology, IEA based on CRP (Hsa)
- crp.2 (C-reactive protein, pentraxin-related, gene 2): marker via orthology, IEA based on CRP (Hsa)
- dab2ip (DAB2 interacting protein): implicated via orthology, IEA based on DAB2IP (Hsa)
- ehf (ETS homologous factor): implicated via orthology, IEA based on Ehf (Rno)
- eln1 (tropoelastin 1): implicated via orthology, IEA based on ELN (Hsa), Eln (Rno)
- ezh2 (enhancer of zeste 2 polycomb repressive complex 2 subunit): marker via orthology, IEA based on EZH2 (Hsa)
- faslg (Fas ligand): marker via orthology, IEA based on Faslg (Rno)
- folh1 (folate hydrolase (prostate-specific membrane antigen) 1): implicated via orthology, IEA based on FOLH1 (Hsa)
- fto (FTO alpha-ketoglutarate dependent dioxygenase): marker via orthology, IEA based on FTO (Hsa)
- hmox1 (heme oxygenase 1): implicated via orthology, IEA based on HMOX1 (Hsa)
- ifng (interferon gamma): marker via orthology, IEA based on Ifng (Rno)
- il10 (interleukin 10): marker via orthology, IEA based on Il10 (Rno)
- il1b (interleukin 1 beta): marker via orthology, IEA based on Il1b (Rno)
- inmt (indolethylamine N-methyltransferase): implicated via orthology, IEA based on NNMT (Hsa)
- itgad (integrin subunit alpha D): marker via orthology, IEA based on ITGAM (Hsa)
- itgav (integrin subunit alpha V): implicated via orthology, IEA based on ITGAV (Hsa)
- kng1 (kininogen 1): implicated via orthology, IEA based on Kng1 (Rno)
- LOC100485680 (nicotinamide N-methyltransferase): implicated via orthology, IEA based on NNMT (Hsa)
- LOC100485824 (indolethylamine N-methyltransferase): implicated via orthology, IEA based on NNMT (Hsa)
- LOC100485981 (nicotinamide N-methyltransferase): implicated via orthology, IEA based on NNMT (Hsa)
- LOC100489735 (matrix metalloproteinase-18): marker via orthology, IEA based on MMP8 (Hsa); IEA based on Mmp3 (Rno)
- LOC100491049 (nicotinamide N-methyltransferase): implicated via orthology, IEA based on NNMT (Hsa)
- LOC100491214 (matrix metalloproteinase-18): implicated via orthology, IEA based on MMP12 (Hsa) | marker via orthology, IEA based on Mmp3 (Rno)
- LOC100491215 (indolethylamine N-methyltransferase): implicated via orthology, IEA based on NNMT (Hsa)
- LOC100491286 (nicotinamide N-methyltransferase): implicated via orthology, IEA based on NNMT (Hsa)
- LOC100491384 (nicotinamide N-methyltransferase): implicated via orthology, IEA based on NNMT (Hsa)
- LOC100491547 (matrix metalloproteinase-18): marker via orthology, IEA based on MMP8 (Hsa); IEA based on Mmp3 (Rno) | implicated via orthology, IEA based on MMP12 (Hsa)
- LOC100491548 (indolethylamine N-methyltransferase): implicated via orthology, IEA based on NNMT (Hsa)
- LOC100491890 (nicotinamide N-methyltransferase): implicated via orthology, IEA based on NNMT (Hsa)
- LOC100492062 (nicotinamide N-methyltransferase): implicated via orthology, IEA based on NNMT (Hsa)
- LOC100492223 (nicotinamide N-methyltransferase): implicated via orthology, IEA based on NNMT (Hsa)
- LOC100492889 (nicotinamide N-methyltransferase): implicated via orthology, IEA based on NNMT (Hsa)
- LOC100493051 (nicotinamide N-methyltransferase): implicated via orthology, IEA based on NNMT (Hsa)
- LOC100496871 (nicotinamide N-methyltransferase): implicated via orthology, IEA based on NNMT (Hsa)
- LOC100497161 (nicotinamide N-methyltransferase): implicated via orthology, IEA based on NNMT (Hsa)
- LOC100497323 (nicotinamide N-methyltransferase): implicated via orthology, IEA based on NNMT (Hsa)
- LOC100497639 (nicotinamide N-methyltransferase): implicated via orthology, IEA based on NNMT (Hsa)
- LOC100497944 (nicotinamide N-methyltransferase-like): implicated via orthology, IEA based on NNMT (Hsa)
- LOC101731924 (nicotinamide N-methyltransferase): implicated via orthology, IEA based on NNMT (Hsa)
- LOC101733847 (nicotinamide N-methyltransferase): implicated via orthology, IEA based on NNMT (Hsa)
- LOC101735031 (nicotinamide N-methyltransferase): implicated via orthology, IEA based on NNMT (Hsa)
- LOC101735096 (integrin alpha-D): marker via orthology, IEA based on ITGAM (Hsa)
- LOC105946938 (interleukin-1 beta-like): marker via orthology, IEA based on Il1b (Rno)
- LOC108645503 (nicotinamide N-methyltransferase): implicated via orthology, IEA based on NNMT (Hsa)
- LOC108645664 (nicotinamide N-methyltransferase): implicated via orthology, IEA based on NNMT (Hsa)
- LOC116407803 (integrin alpha-M-like): marker via orthology, IEA based on ITGAM (Hsa)
- LOC116412074 (nicotinamide N-methyltransferase-like): implicated via orthology, IEA based on NNMT (Hsa)
- lox (lysyl oxidase): implicated via orthology, IEA based on Lox (Rno)
- mapk8 (mitogen-activated protein kinase 8): implicated via orthology, IEA based on MAPK8 (Hsa)
- mett (methyltransferase): implicated via orthology, IEA based on NNMT (Hsa)
- mhc2-daa (major histocompatibility complex, class II, DA alpha): implicated via orthology, IEA based on HLA-DQA1 (Hsa)
- mhc2-dab (major histocompatibility complex, class II, DA beta): implicated via orthology, IEA based on HLA-DRB1 (Hsa)
- mmp1 (matrix metallopeptidase 1): implicated via orthology, IEA based on MMP1 (Hsa) | marker via orthology, IEA based on MMP8 (Hsa)
- mmp13l (matrix metallopeptidase 13 (collagenase 3) like): implicated via orthology, IEA based on MMP13 (Hsa)
- mmp14 (matrix metallopeptidase 14): marker via orthology, IEA based on MMP14 (Hsa), Mmp14 (Rno)
- mmp2 (matrix metallopeptidase 2): marker via orthology, IEA based on MMP2 (Hsa), Mmp2 (Rno)
- mmp9.2 (matrix metallopeptidase 9 gene 2): marker via orthology, IEA based on MMP9 (Hsa) | implicated via orthology, IEA based on Mmp9 (Rno)
- mthfd1 (methylenetetrahydrofolate dehydrogenase (NADP+ dependent) 1, methenyltetrahydrofolate cyclohydrolase, formyltetrahydrofolate synthetase): implicated via orthology, IEA based on MTHFD1 (Hsa)
- mthfr (methylenetetrahydrofolate reductase (NAD(P)H)): implicated via orthology, IEA based on MTHFR (Hsa)
- mtr (5-methyltetrahydrofolate-homocysteine methyltransferase): implicated via orthology, IEA based on MTR (Hsa)
- mtrr (5-methyltetrahydrofolate-homocysteine methyltransferase reductase): implicated via orthology, IEA based on MTRR (Hsa)
- myh11 (myosin heavy chain 11): marker via orthology, IEA based on MYH11 (Hsa)
- nnmt (nicotinamide N-methyltransferase): implicated via orthology, IEA based on NNMT (Hsa)
- nos2 (nitric oxide synthase 2): marker via orthology, IEA based on Nos2 (Rno)
- p2ry12 (purinergic receptor P2Y, G-protein coupled, 12): implicated via orthology, IEA based on P2ry12 (Rno)
- pla2g7 (phospholipase A2 group VII): implicated via orthology, IEA based on PLA2G7 (Hsa)
- pnmt.2 (phenylethanolamine N-methyltransferase gene 2): implicated via orthology, IEA based on NNMT (Hsa)
- pnmtl (phenylethanolamine N-methyltransferase like): implicated via orthology, IEA based on NNMT (Hsa)
- pon2 (paraoxonase 2): implicated via orthology, IEA based on PON1 (Hsa)
- postn (periostin, osteoblast specific factor): marker via orthology, IEA based on POSTN (Hsa)
- sell (selectin L): marker via orthology, IEA based on Sell (Rno)
- serpine1 (serpin peptidase inhibitor, clade E (nexin, plasminogen activator inhibitor type 1), member 1): implicated via orthology, IEA based on Serpine1 (Rno)
- slc19a1 (solute carrier family 19 (folate transporter), member 1): implicated via orthology, IEA based on SLC19A1 (Hsa)
- sod2 (superoxide dismutase 2): marker via orthology, IEA based on Sod2 (Rno)
- sort1 (sortilin 1): implicated via orthology, IEA based on SORT1 (Hsa)
- timp4 (TIMP metallopeptidase inhibitor 4): marker via orthology, IEA based on Timp4 (Rno)
- tyms (thymidylate synthetase): implicated via orthology, IEA based on TYMS (Hsa)
- XB5771954 (provisional ortholog of nicotinamide N-methyltransferase): implicated via orthology, IEA based on NNMT (Hsa)
- XB5814630 (provisional ortholog of indolethylamine N-methyltransferase): implicated via orthology, IEA based on NNMT (Hsa)
- XB5821669 (provisional ortholog of nicotinamide N-methyltransferase): implicated via orthology, IEA based on NNMT (Hsa)
- XB5846576 (provisional ortholog of nicotinamide N-methyltransferase): implicated via orthology, IEA based on NNMT (Hsa)
- XB5846730 (provisional ortholog of nicotinamide N-methyltransferase): implicated via orthology, IEA based on NNMT (Hsa)
- XB5873751 (uncharacterized XB5873751): implicated via orthology, IEA based on NNMT (Hsa)
- XB5945007 (provisional ortholog of nicotinamide N-methyltransferase): implicated via orthology, IEA based on NNMT (Hsa)

Disease: abdominal aortic aneurysm
An aortic aneurysm that is located in the abdominal aorta.
Identifier: DOID:7693
Synonyms: AAA
Parent terms: is a aortic aneurysm
